GO term: fungal-type vacuole membrane
Species: Candida dubliniensis CD36
Database: Gene Ontology annotations
Description: The lipid bilayer surrounding a vacuole, the shape of which correlates with cell cycle phase. The membrane separates its contents from the cytoplasm of the cell. An example of this structure is found in Saccharomyces cerevisiae.
Identifier: GO:0000329
Synonyms: membrane of vacuole with cell cycle-correlated morphology
Parent terms: is a lytic vacuole membrane; part of fungal-type vacuole
Aspect: cellular component
Evidence codes: IEA electronic annotation

Genes annotated directly: located in, IEA (10):
- ATG1 (serine/threonine protein kinase)
- ATG9 (autophagy protein)
- CD36_04880 (amino acid transporter)
- CD36_31570 (TOR complex subunit)
- CD36_64604 (aspartate/glutamate transporter)
- CD36_80160 (uncharacterized protein)
- HSE1 (ESCRT-0 subunit protein)
- IML1 (Iml1p)
- PTC6 (type 2C protein phosphatase)
- VPS27 (ESCRT-0 subunit protein)
